Unverricht-Lundborg syndrome
Rattus norvegicus, Alliance of Genome Resources disease annotations

A progressive myoclonus epilepsy characterized by onset between 6 and 13 years of age of action- and stimulus-sensitive myoclonus, tonic-clonic seizures with ataxia, and a mild cognitive decline.

Identifier: DOID:3535
Synonyms: Baltic myoclonic epilepsies; Baltic myoclonic epilepsy; Baltic myoclonus; Baltic myoclonus epilepsies; Baltic myoclonus epilepsy; Epilepsy, Progressive Myoclonic 1
Parent terms: is a progressive myoclonus epilepsy; is a Nervous System Heredodegenerative Disorders
Child terms with annotated genes: progressive myoclonus epilepsy 1B (1); progressive myoclonus epilepsy 1A (1)
Evidence codes: IEA electronic annotation

Associated genes (1):
- Cstb (cystatin B): implicated via orthology, IEA based on CSTB (Hsa), Cstb (Mmu)

Further genes annotated to more specific terms (1):
Prickle1
